Organism: Mus musculus
Source: Gene Ontology annotations
Aspect: biological process
Evidence codes: IDA direct assay; IMP mutant phenotype

Genes annotated directly (1):
- Egr2 (early growth response 2): involved in, IMP PMID:11823429; IDA PMID:8093858

GO term: rhombomere 5 structural organization
The process that contributes to creating the structural organization of rhombomere 5. This process pertains to the physical shaping of a rudimentary structure. Rhombomeres are transverse segments of the developing rhombencephalon. Rhombomeres are lineage restricted, express different genes from one another, and adopt different developmental fates. Rhombomeres are numbered in an anterior to posterior order.
Identifier: GO:0021665
Synonyms: rhombomere 5 structural organisation
Parent terms: is a rhombomere structural organization; part of rhombomere 5 morphogenesis
